Disease: bone development disease
Species: Homo sapiens
Database: GenCC gene-disease validity submissions
Identifier: MONDO:0005497

Genes (1):
- ABL1 (ABL proto-oncogene 1, non-receptor tyrosine kinase): limited (autosomal recessive, Ambry Genetics)
